Set: ALDH1A2
Species: Homo sapiens
Database: Harmonizome dataset Pathway Commons Protein-Protein Interactions
Description: aldehyde dehydrogenase 1 family, member A2. This protein belongs to the aldehyde dehydrogenase family of proteins. The product of this gene is an enzyme that catalyzes the synthesis of retinoic acid (RA) from retinaldehyde. Retinoic acid, the active derivative of vitamin A (retinol), is a hormonal signaling molecule that functions in developing and adult tissues. The studies of a similar mouse gene suggest that this enzyme and the cytochrome CYP26A1, concurrently establish local embryonic retinoic acid levels which facilitate posterior organ development and prevent spina bifida. Four transcript variants encoding distinct isoforms have been identified for this gene. [provided by RefSeq, May 2011] (NCBI Entrez Gene Database, 8854)
Link: http://www.ncbi.nlm.nih.gov/gene/8854
Set type: interacting protein
Association: protein-protein associations from low-throughput or high-throughput protein-protein interaction data
Measurement: association by data aggregation

Genes (3):
- UBE2D4 (ubiquitin conjugating enzyme E2 D4)
- UBC (ubiquitin C)
- HTRA2 (HtrA serine peptidase 2)
